mucolipidosis type IV
Homo sapiens, DISEASES (Jensen lab), knowledge channel; confidence from 1 to 5

A mucolipidosis that is characterized by delayed development and vision impairment that worsens over time.

Identifier: DOID:0080490
Synonyms: ML4; ML IV; Mucolipidosis IV; mucolipidosis type 4; type IV mucolipidoses
Parent terms: is a mucolipidosis

Genes annotated directly (1):
- MCOLN1 (mucolipin TRP cation channel 1): confidence 5, MedlinePlus
